Organism: Homo sapiens
Source: GenCC gene-disease validity submissions

Genes (1):
- NUAK2 (NUAK family kinase 2): limited (autosomal recessive, Labcorp Genetics (formerly Invitae)) PMID:32845958; moderate (autosomal recessive, PanelApp Australia) PMID:32845958

Disease: anencephaly 2
Identifier: MONDO:0030338
